PMC6932815-ppat.1007634.s011.xlsx-ST1 DGE ELF1 Lfc2 Fdr05 interse-geneID ELF1
Homo sapiens, Enrichr library Rummagene transcription factors

Study: PMC6932815
Set type: gene sets mined from supplementary tables of open-access papers
Resource: https://rummagene.com/

Genes (328):
PIP LHB IL16 PF4 BIN2 ATCAY PAX4 PCDHB6 LGALS9 MUC3A ATP2C2 TMEM45B CEACAM1 PGC AIPL1 ACVRL1 RNF182 GPR160 CRIP3 CEACAM7 SEPTIN4 PSG1 RDH12 TMEM132B AIFM3
MEI1 SULT1C3 CEACAM21 B3GALNT1 CCNA1 BCAN IRS4 RAC2 CLPSL2 CRISPLD1 KCNK15 ALKAL1 MAL2 CORO2B CDK18 FYN GIMAP4 KIF26B GPSM3 RHOJ PINLYP MATK VDR MCEMP1 CITED1
DYNC1I1 KRTAP5-7 CD33 PROC COL13A1 GPR85 ARL11 LYPD5 ACOT4 NCKAP1L SCUBE1 TCHH PLEKHA4 STYK1 COL28A1 CPNE6 KLK11 LCP1 GJD3 KCTD12 FUT1 PSG7 PLXNA4 CEACAM5 CNR1
SMIM22 STAT5A RAI2 CLEC4E GPR143 KRT222 IRAK3 ITGAX CRISP3 FLT1 EDDM13 HMCN2 LEF1 HAPLN3 BEAN1 SEMA3D ATP6V1C2 ANKRD55 TNN KCNJ15 HPSE TFR2 ATP12A GIMAP6 GGTA1
PTPRB DUSP9 PLXDC2 TINCR EOMES DNAI7 SPACA4 PHACTR3 LRRC55 LRG1 DIRAS1 HLA-DRB4 LPO BIRC7 CGB1 CMKLR1 SUSD4 KLK10 CLCN1 SLC7A8 PSG4 CEACAM6 LGALS9B SATB1 NSG2
OVOL2 KIF5A SOX7 NRN1 GRAMD1C LAPTM5 NIM1K MPPED2 ENPP5 SPINT1 SLAMF6 SYK SHANK1 NFAM1 AIF1 CYP2J2 PRRG2 CSPG5 AVPR1A VGF ZNF471 NXPE2 SERPING1 KCNJ8 KREMEN2
BTN1A1 PPL ITGB3 CACNA1C NLRP4 SLC17A7 DENND1C CNRIP1 CKMT1B TMEM255B TRO CSDC2 MARVELD3 SLAMF1 CGB3 UNC5A MT1X KRTAP5-10 IL12B CALY ZNF385B SACK1B CD40 TMEM100 ENG
SH2D3C ELFN1 ESRP1 RNASE6 CDC42EP5 SULT1C4 MT2A NTF4 HLA-DRB5 GJB2 TMEM26 PARD6G ARHGDIB RAB42 PRSS51 TTBK1 GJC3 OLFML2B TNS1 LSR SIGLEC6 BRINP3 OR2AG1 HLA-DRB1 PSG8
KRTAP5-2 FAM107A CLDN7 PSG3 SHD STEAP4 SLC6A1 PLA2G10 MYT1 LANCL3 HAND1 PAX5 TMEM198 CORO1A FXYD3 CD300LF NPM2 MUC3B MYBPC2 SHOX2 NYAP2 FBXO43 MUC4 SMPDL3B EPHA1
CKMT1A GALNT3 KLK1 HACD4 ANKRD7 MYPN FNDC4 LMO2 TMC4 DAPP1 CLIC5 SMOC2 DCHS2 PSORS1C2 SLC44A4 MDFI JPH3 ALOXE3 CD6 GIPC3 PDE1B NTSR1 BEST3 SH3RF3 LRRC4B
POM121L2 GAD1 WFDC2 KCNK6 CACNA1A NR2E1 ADAMTS1 HLA-DRB3 CGB2 IRAG2 ILDR2 ANO4 KL GFRA2 DLL1 CACNA1B SACK1E NRXN3 ACTRT3 RTL9 GNAZ NEFM KIRREL2 TMPRSS3 SSTR1
PLXNC1 PF4V1 WNT10B RAB9B PLA2G4E ANO2 CD53 LGALS9C GIMAP5 CGB8 RTN2 CABP1 TNC LCP2 GALNT6 FAR2 CFTR COL2A1 ASMT CCL28 HYAL4 CGB7 CHRM1 ALOX5AP TMEM25
TSPAN18 ETNPPL SECTM1 CSF2RB CRMP1 CCND2 CD300C MEGF10 PTAFR CGB5 HCK GIMAP1 TRPC3 PSG6 OR2AG2 AOC1 CD207 CAMK2B GPR27 STAP2 GABRB2 ST14 STX11 HS6ST2 ARHGAP9
PSG9 NTRK2 ADGRA1
